Transcription factor: TfIIA-L (Transcription factor IIA L) (part 2 of 3)
Species: Drosophila melanogaster
Database: TFLink, small- and large-scale evidence

Targets, continued:
CG40006, CG4004, CG40045, CG40045-RA, CG40191, CG40191-RB, CG4020, CG4022, CG4036, CG4041, CG4042, CG40451-RA, CG4049, CG4069, CG4074, CG4080, CG4098, CG41099, CG41128, CG4119, CG41378, CG41378-RA, CG41623-RA, CG4174, CG4186,
CG4199, CG4210, CG42232, CG42238, CG42238-RA, CG42239, CG42239-RA, CG42240, CG42240-RA, CG42245, CG42245-RA, CG42258, CG42260, CG42260-RA, CG42286-RA, CG4230, CG42305, CG42306, CG42307, CG42313-RA, CG42321-RH, CG42324, CG42326, CG42326-RD, CG42327,
CG42331, CG42336, CG42340, CG42353, CG42354, CG42360, CG42361, CG42361-RA, CG42363-RA, CG42371, CG42372, CG42372-RA, CG42374-RA, CG42379, CG4238, CG42380, CG42381, CG42382, CG42388-RF, CG42389-RG, CG4239, CG42394, CG42445, CG42488, CG42495,
CG42496, CG42497, CG42507, CG42512, CG42514, CG42516, CG42524, CG42526, CG42535, CG42535-RA, CG42542, CG42550-RA, CG42554, CG42568, CG42588, CG4259, CG42613, CG42663, CG42663-RB, CG42671, CG42674, CG42676, CG42680, CG4269, CG42694,
CG42697, CG42699, CG42709, CG42724, CG42740-RA, CG42741, CG42747, CG42775-RA, CG42788, CG42806-RB, CG4281, CG42813-RA, CG4282, CG42832, CG4287, CG4291, CG4293, CG4294, CG4297, CG43062-RA, CG43072-RA, CG43078, CG43102, CG43113, CG43124,
CG43124-RA, CG43155, CG43163, CG43175, CG4318, CG43190, CG43191, CG43210, CG43229, CG43293, CG43295, CG4332, CG43346, CG43367, CG4338, CG4360, CG43736, CG43737, CG43739, CG43759, CG43783, CG43795, CG43844, CG43845, CG43886,
CG43954, CG44040, CG44085, CG44088, CG44194, CG4424, CG44242, CG44245, CG44249, CG44286, CG44303, CG44325, CG4440, CG44422, CG4446, CG4452, CG44532, CG4455, CG4476, CG44774, CG44838, CG4496, CG4497, CG45049, CG45071,
CG45085, CG45086, CG45087, CG45088, CG45089, CG45092, CG45100, CG45101, CG4511, CG45218, CG45263, CG4537, CG45428, CG4553, CG4554, CG45544, CG4565, CG4570, CG4572, CG4593, CG4596, CG4598, CG4610, CG4611, CG4612,
CG4615, CG4619, CG4627, CG46280, CG46281, CG4629, CG4630, CG46303, CG46306, CG46309, CG46310, CG46311, CG46312, CG46314, CG46339, CG46385, CG4639, CG4645, CG4676, CG4678, CG4686, CG4707, CG4733, CG4768, CG4789,
CG4806, CG4820, CG4822, CG4826, CG4829, CG4831, CG4853, CG4854, CG4856, CG4860, CG4866, CG4872, CG4880, CG4882, CG4887, CG4896, CG4914, CG4927, CG4945, CG4949, CG4957, CG4970, CG4972, CG4975, CG4984,
CG4991, CG4998, CG5003, CG5004, CG5013, CG5026, CG5043, CG5056, CG5068, CG5080, CG5087, CG5104, CG5112, CG5114, CG5116, CG5126, CG5131, CG5134, CG5135, CG5149, CG5151, CG5174, CG5180, CG5191, CG5196,
CG5199, CG5214, CG5245, CG5246, CG5250, CG5254, CG5273, CG5274, CG5275, CG5276, CG5281, CG5290, CG5292, CG5323, CG5327, CG5339, CG5346, CG5355, CG5359, CG5364, CG5377, CG5390, CG5399, CG5439, CG5445,
CG5446, CG5447, CG5455, CG5466, CG5478, CG5500, CG5510, CG5515, CG5516, CG5535, CG5541, CG5554, CG5558, CG5567, CG5569, CG5592, CG5608, CG5611, CG5653, CG5664, CG5674, CG5676, CG5704, CG5707, CG5715,
CG5726, CG5742, CG5746, CG5767, CG5776, CG5787, CG5793, CG5800, CG5805, CG5808, CG5822, CG5823, CG5828, CG5835, CG5850, CG5854, CG5861, CG5877, CG5880, CG5885, CG5886, CG5888, CG5910, CG5913, CG5916,
CG5946, CG5953, CG5958, CG5961, CG5973, CG5989, CG6001, CG6005, CG6006, CG6023, CG6040, CG6083, CG6094, CG6126, CG6178, CG6191, CG6195, CG6204, CG6230, CG6231, CG6236, CG6254, CG6276, CG6282, CG6287,
CG6293, CG6294, CG6299, CG6301, CG6310, CG6316, CG6321, CG6324, CG6325, CG6329, CG6330, CG6333, CG6340, CG6356, CG6409, CG6418, CG6420, CG6421, CG6424, CG6425, CG6428, CG6429, CG6443, CG6454, CG6465,
CG6470, CG6479, CG6482, CG6495, CG6511, CG6537, CG6547-RA, CG6565, CG6567, CG6574, CG6583, CG6602, CG6607, CG6610, CG6638, CG6654, CG6656, CG6664, CG6683, CG6685, CG6689, CG6695, CG6700, CG6701, CG6707,
CG6726, CG6761, CG6766, CG6785, CG6788, CG6791, CG6805, CG6833, CG6843, CG6845, CG6847, CG6854, CG6867, CG6878, CG6891, CG6908, CG6923, CG6928, CG6937, CG6959, CG6961, CG6962, CG6983, CG6984, CG6985,
CG6994, CG7006, CG7011, CG7029, CG7044, CG7049, CG7054, CG7071, CG7099, CG7101, CG7110, CG7115, CG7120, CG7130, CG7133, CG7139, CG7142, CG7148, CG7149, CG7156, CG7166, CG7168, CG7182, CG7194, CG7202,
CG7208, CG7220, CG7227, CG7239, CG7246, CG7255, CG7272, CG7275, CG7289, CG7322, CG7326, CG7341, CG7369, CG7379, CG7386, CG7407, CG7420, CG7453, CG7458, CG7460, CG7477, CG7484, CG7488, CG7492, CG7509,
CG7518, CG7519, CG7523, CG7530, CG7536, CG7546, CG7556, CG7564, CG7565, CG7600, CG7627, CG7646, CG7656, CG7668, CG7685, CG7692, CG7706, CG7707, CG7720, CG7728, CG7737, CG7744, CG7745, CG7747, CG7772,
CG7778, CG7785, CG7789, CG7791, CG7800, CG7824, CG7841, CG7849, CG7857, CG7871, CG7878, CG7879, CG7881, CG7889, CG7900, CG7903, CG7914, CG7920, CG7943, CG7945, CG7950, CG7963, CG7966, CG7970, CG7974,
CG7985, CG7987, CG7991, CG7997, CG8001, CG8003, CG8004, CG8010, CG8020, CG8026, CG8031, CG8034, CG8036, CG8043, CG8046, CG8051, CG8054, CG8060, CG8064, CG8066, CG8079, CG8089, CG8093, CG8097, CG8112,
CG8128, CG8132, CG8142, CG8149, CG8155, CG8159, CG8173, CG8176, CG8185, CG8187, CG8191, CG8195, CG8204, CG8206, CG8229, CG8237, CG8243, CG8249, CG8272, CG8281, CG8289, CG8292, CG8298, CG8312, CG8314,
CG8319, CG8320, CG8321, CG8323, CG8326, CG8353, CG8360, CG8366, CG8372, CG8379, CG8388, CG8389, CG8401, CG8405, CG8441, CG8446, CG8446-RE, CG8460, CG8461, CG8468, CG8478, CG8490, CG8500, CG8516, CG8520,
CG8531, CG8545, CG8547, CG8568, CG8569, CG8586, CG8600, CG8613, CG8617, CG8620, CG8642, CG8668, CG8671, CG8673, CG8675, CG8677, CG8679, CG8726, CG8728, CG8738, CG8765, CG8768, CG8778, CG8788, CG8810,
CG8814, CG8818, CG8834, CG8837, CG8839, CG8841, CG8861, CG8892, CG8908, CG8915, CG8924, CG8927, CG8929, CG8939, CG8944, CG8950, CG8993, CG9003, CG9008, CG9018, CG9030, CG9067, CG9084, CG9107, CG9114,
CG9123, CG9135, CG9143, CG9147, CG9150, CG9171, CG9175, CG9205, CG9215, CG9216, CG9240, CG9243, CG9257, CG9281, CG9288, CG9300, CG9302, CG9304, CG9328, CG9330, CG9331, CG9332, CG9338, CG9344, CG9346,
CG9356, CG9360, CG9372, CG9380, CG9391, CG9399, CG9406, CG9416, CG9427, CG9436, CG9469, CG9480, CG9485, CG9536, CG9547, CG9555, CG9577, CG9578, CG9581, CG9590, CG9599, CG9609, CG9626, CG9636, CG9641,
CG9643, CG9663, CG9674, CG9706, CG9727, CG9733, CG9743, CG9752, CG9775, CG9784, CG9795, CG9798, CG9799, CG9815, CG9837, CG9839, CG9855, CG9875, CG9890, CG9896, CG9902, CG9915, CG9917, CG9920, CG9921,
CG9922, CG9932, CG9945, CG9948, CG9953, CG9967, CG9986, CG9988, CG9992, Charon, chas, chb, Chc, Chchd2, Chchd3, Chd1, Chd3, Chd64, CheA56a, CheB42c, CheB42c-RA, CheB93a, CheB93b, CheB93b-RA, cher,
CHES-1-like, CHES-1-like-RA, CHES-1-like-RB, Chi, chic, chico, chif, chinmo, chk, CHKov1, ChLD3, chm, chm-RA, Chmp1, CHMP2B, chn, CHOp24, Chrac-14, Chrac-16, chrb, Chro, Chsy, Cht10, Cht2, Cht8,
ci, Ciao1, CIAPIN1, cib, cic, cin, cindr, Cip4, Cip4-RB, Cipc, Cirl, Cisd2, ck, Cka, CkIalpha, CkIIalpha, CkIIalpha-i1, CkIIbeta, ckn, Cks30A, Cks85A, Clamp, Claspin, Clbn, Clc,
ClC-b, ClC-c, Clic, CLIP-190, Cln7, Clp, ClpP, ClpX, CLS, clu, cm, cmb, cmet, Cmpk, cn, cnc, Cndp2, cni, cnk, cnn, cno, Cnot4, CNPYb, Cnx99A, Coa7,
Coa8, Cog2, Col4a1, cold, colt, comm, comm2, comt, cona, Cont, conu, conv, Coop, Coprox, Coq2, Coq3, Coq5, Coq6, Coq9, cora, Corin, corn, coro, corolla, Cortactin,
corto, cos, Cox17, COX4, COX5A, COX5B, COX6B, COX7A, COX7AL, COX7AL2, COX7B, COX7C, COX7CL, Cp110, Cp110-RC, Cp190, cpa, cpb, Cpes, Cph, cpo, Cpr, Cpr60D, Cpr62Ba, Cpr62Ba-RB,
Cpsf160, Cpsf5, CPT2, cpx, CR14117, Crag, crb, crc, CrebA, CrebB, Creld, CRIF, crim, Crk, crm, crn, croc, crok, crol, CROT, crp, crq, Crtc, Cse1, Csk,
Csl4, CSN1b, CSN3, CSN4, CSN5, CSN6, CSN7, CSN8, Csp, CstF50, CstF64, csul, csw, ct, CT19744, cta, CtBP, CTCF, Cth, CtIP, ctp, Ctps, Ctr1A, Ctr1A-RA, Ctr9,
ctrip, CtsB, CtsK1, CtsL1, CtsL4, cu, Cubn2, cue, cuff, Cul1, Cul2, Cul3, Cul4, Cul5, Cul6, cup, cutlet, cv-2, cv-c, cv-d, cwo, cyc, CycA, CycB, CycB3,
CycC, CycD, CycE, CycG, CycH, CycH-RA, CycJ, CycT, Cyfip, CYLD, Cyp1, Cyp18a1, cyp33, Cyp40, Cyp4e2, Cyp4p3, Cyp6a16, Cyp6a2, Cyp6a20, Cyp6a21, Cyp6a22, Cyp6a23, Cyp6a8, Cyp6a9, Cyp6d4,
Cyp6u1, Cyp6v1, Cyp6w1, cype, Cypl, cyr, Cys, CysRS, CysRS-m, cyst, Cyt-b5, Cyt-b5-r, Cyt-c-p, Cyt-c1, D1, D12, D19A, D19B, D2hgdh, d4, da, DAAM, Daao1, Dab, dac,
Dad, Dad1, daed, dah, Dak1-RA, dally, dan, dap, Dap160, dare, Dark, DAT, Datp, daw, Daxx, Dbct, dbe, dbeta3GnT, dbo, Dbp21E2, Dbp45A, Dbp73D, Dbp80, dbr, DCAF12,
dco, Dcp-1, DCP1, DCP2, Dcps, Dcr-1, Dcr-2, Dcr-2-RA, DCTN1-p150, DCTN2-p50, DCTN3-p24, DCTN4-p62, DCTN5-p25, DCTN6-p27, Dd, Ddx1, Ddx56, Deaf1, Debcl, DEF8, defl, Dek, Dek-RC, del, Den1,
DENR, Der-1, Der-2, Dera, Desat1, Det, Df31, Dfd, Dg, Dgat2, Dgk, Dgkepsilon, dgo, Dgp-1, dgrn, dgt1, dgt2, dgt3, dgt4, dgt5, dgt6, Dh31-R, Dh31-R-RA, Dh44, Dh44-R2,
Dhc36C, Dhc64C, dhd, Dhdds, Dhit, Dhod, DhpD, Dhpr, Dhx15, dia, Diap1, Diap2, Dic1, did, didum, didum-RC, Diedel, Dif, dikar, dimm, dind, Dip-B, Dip-C, DIP-epsilon, DIP1,
DIP1-RB, DIP2, Dip2-RA, Dis3, Dis3-RA, Dis3l2, disco, disco-r, disp, dj-1beta, dl, Dlc90F, dlg1, Dlg5, Dlic, Dlip1, Dlip2, Dlip3, Dll, dlp, dlt, dm1, DMAP1, dmGlut, dmpd,
dmrt93B, dmt, Dmtn, Dna2, Dnaaf5, DnaJ-1, DnaJ-60, DnaJ-H, DnaJ-H-RB, DNAlig1, dnc, dnk, dnr1, dnt, Dnz1, Doa, dob, Doc1, Doc2, Doc3, dock, dod, Dok, Dolk, dom,
dome, dor, Dora, dos, Dp, Dp1, dp22, dpa, Dpck, DPCoAC, Dph1, Dph2, Dph4, Dph5, Dpit47, Dpm2, Dpm3, dpp, DppIII, dpr1, dpr14, dpr18, dpr19, dpr2, Dr,
Drak, Drat, dre4, Dredd, Dref, Drep-2-RC, Drep1, Drep2, Drep4, Drgx, Drice, drk, drl, drn, dro6-RA, Droj2, Dronc, drongo, drongo-RC, drongo-RE, drosha, Drp1, drpr, Drsl6, Dscam1,
dsd, dsd-RA, dsh, Dsp1, dsx, dsx-c73A, dtn, Dtwd2, Duba, DUBAI, dup, Dus1, Dus2, Dus3, Dus4, dUTPase, dve, dwg, dx, Dyb, Dyb-RC, Dyrk2, Dyrk3, Dyro, Dys,
Dysb, E(bx), E(Pc), e(r), E(spl)m2-BFM, E(spl)m3-HLH, E(spl)m7-HLH, E(spl)mbeta-HLH, E(var)3-9, e(y)2, e(y)2b, e(y)3, E(z), E23, E2f1, E2f2, E3, E5, ea, Eaf, Eaf6, eag, ear, eas, east,
east-RB, Eato, Eb1, Eb1-RA, Eb1-RF, ebd1, ebd2, ebi, ec, ecd, Echs1, eco, EcR, ECSIT, Ect3, ed, ed-RA, Edc3, Edem1, Edem2, edl, EDTP, eEF1alpha1, eEF1alpha2, eEF1beta,
eEF1delta, eEF1gamma, eEF2, eEF5, eEFSec, Efa6, eff, Efr, eg, Egfr, Egfrap, egg, egh, egl, Eglp1, Eglp4, Egm, egr, Eh, Ehbp1, eIF1, eIF1A, eIF2alpha, eIF2B-gamma-RA, eIF2Balpha,
eIF2Bbeta, eIF2Bdelta, eIF2Bepsilon, eIF2beta, eIF2Bgamma, eIF2D, eIF2gamma, eIF3a, eIF3b, eIF3c, eIF3d1, eIF3e, eIF3f1, eIF3g1, eIF3h, eIF3i, eIF3j, eIF3k, eIF3l, eIF3m, eIF4A, eIF4E1, eIF4E6, eIF4EHP, eIF4G1,
eIF4G2, eIF4H1, eIF5, eIF5B, eIF5B-RB, eIF6, Eip63E, Eip63F-1, Eip74EF, Eip75B, Eip78C, elav, elB, elfless, elg1, elgi, elm, EloA, EloB, EloC, Elp1, Elp2, Elp3, Elp5, Elp6,
Elys, ema, emb, emc, EMC1, EMC10, EMC2B, EMC4, EMC5, EMC6, EMC7, EMC8-9, emp, EMRE, ems, en, ena, enc, EndoA, EndoB, EndoG, EndoGI, endos, Eno, enok,
enok-RA, ens, ens-RA, Ent1, Eogt, Epg5, Eph, Eph-RC, Ephrin, epsilonCOP, Ercc1, eRF1, eRF3, ergic53, erm, Ero1L, ERp44, ERp60, ERR, Es2, esc, escl, esg, Esp, Esyt2,
Etf-QO, Etfb, Ets21C, Ets96B, Ets97D, eve, Evi5, ewg, ex, exd, Exd2, exex, Exn, Exo70, Exo84, exo84-RA, exu, ey, eya, eyg, eyg-RA, Faa, fab1, fabp, faf,
Faf2, Fak, fal, Fam92, Fancd2, FANCI, Fancl, Fancm, fand, fas, fas-RA, Fas1, Fas2, Fas3, FASN1, Fatp1, Fatp3, fax, fbl, Fbl6, fbp, Fbw5, Fbxl4, FBXO11, Fbxo42,
Fdh, fdl, Fdx2, FeCH, Fem-1, Fen1, fend, feo, FER, Fer1HCH, Fer1HCH-RB, Fer2LCH, Fer3, Fgop2, fh, Fhos, Fib, Fibp, Fic, fidipidine, Fili, Fili-RC, Fim, Fim-RC, Fim-RD,
Fis1, Fit1, Fit2, Fitm, Fkbp12, Fkbp14, Fkbp39, Fkbp59, fl(2)d, Flacc, Flad1, FLASH, flfl, fliI, fln, Flo2, flr, flw, Fmo-2, Fmr1, fng, Fnta, fog, foi, fok,
for, form3, form3-RA, FoxK, foxo, Fpps, fra, fra-RA, fray, frc, FRG1, frj, Frl, frtz, fru, fry, Fs, fs(1)h, fs(1)K10, fs(1)N, fs(1)Yb, Fs(2)Ket, fs(2)ltoPP43, fs(2)ltoPP43-RA, fs(2)ltoPP43-RB,
fsd, Fsn, ftz-f1, fu, Fuca, FucT6, FucTB, Fur1, Fur2, fus, fuz, fwd, fwe, fz, fz2, fz3, fz4, fzr, fzy, g, G9a, GAA1, Gabat, Gadd45, Gagr,
Gale, Galk, galla-1, galla-2, Galphaf, Galphai, Galphao, Galphaq, GalT1, gammaCOP, gammaSnap1, gammaTub23C, gammaTub37C, GAPcenA, Gapdh1, Gapdh2, Gart, garz, gas, Gasz, GatA, GATAd, GatB, GatC, gb,
gbb, Gbeta13F, Gbeta5, Gbeta76C, Gbs-70E, Gbs-76A, GC1, GCC185, GCC88, gce, gce-RA, GckIII, gcl, Gclc, Gclm, Gcn5, GCS1, GCS2alpha, GCS2beta, Gdap2, Gdh, Gdi, gdl, Ge-1, Gef26-RC,
GEFmeso, gek, Gel, gem, Gem2, geminin, Gen, gfA-RA, Gfat2, gft-RB, gfzf, Gga, Ggamma1, gh06087, ghi, gig, GIIIspla2, GILT1, GILT3, Gint3, Gip, Girdin, gish, Git, Gk1,
Gk2, gkt, GLaz, GLaz-RA, GlcAT-I, GlcAT-P, GlcAT-S, GlcT, glec, Glg1, Gli, GlnRS, glo, Glo1, glob1, GLS, Glt, glu, GluProRS, Glut4EF, Glyat, Glycogenin-RB, Glyp, GlyRS, Glys,
GM130, Gmap, Gmer, GMF, Gnf1, Gnmt, Gnpat, Gnptab, gnu, gny, goe, gol, Golgin104, Golgin245, Got1, Got2, Got2-RA, Gp150, Gp150-RC, Gp210, Gp93, Gpat4, Gpdh1, Gpdh3, Gpi1-RA,
Gpo1, gpp, Gprk1, Gprk2, Gr5a, Gr61a, Gr63a, Gr94a, Gr97a, Graf, GramD1B, Grasp65, grass, grau, grh, Grip, Grip128, Grip163, Grip71, Grip84, Grip91, grk, GrlHz, grn, grnd,
gro, grp, Grp170, grsm, Grx5, gry, gry-RB, gs, Gs1, Gs1l, Gs2, gsb, Gsc, GstD1, GstD3, GstD7, GstD9, GstD9-RA, GstE1, GstE10, GstE12, GstE13, GstE14, GstE3, GstE6,
GstE7, GstE8, GstO1, GstO2, GstO3, GstS1, GstT1, GstT2, GstT3, GstT4, Gtp-bp, Gtpx, gudu, Gug, gukh, gus, gw, GXIVsPLA2, GYC, Gyc76C, Gycbeta100B, Gyg, gzl, H, H15,
Hacd2, Hacl, Hakai, ham, hang, Hap40, Haspin, Hat1, hay, hbs, hbs-RB, HBS1, Hcf, Hcs, hd, HDAC1, HDAC3, HDAC4, HDAC4-RB, HDAC6, HDAC6-RB, heca, hdly, hdm, He,
hebe, hec, Hecw, heix, Hel25E, Hel89B, Hem, HemK1, HemK2, hemo, Hen1, hep, heph, her, HERC2, Herc4, Herp, Hers, Hex-A, Hexim, Hexo2, hfp, Hgsnat, HGTX, hh,
Hibch, hig, Hil, Hinfp, HINT1, HIP, HIP-R, Hip1, Hip14, HipHop, Hipk, HIPP1, Hira, His1:CG33801, His1:CG33864, His2Av, His3, His3.3A, His3.3B, His4:CG31611, HisCl1, HisRS, HisT, hiw, HLH4C,
hlk, Hmbs, Hmgcl, Hmgcr, HmgD, Hmgs, HmgZ, Hml, Hmr, Hmt-1, Hmt4-20, Hmu, Hmu-RA, Hnf4, hng1, hng2, HnRNP-K, Ho, hob, hoip, homer, homer-RB, hook, hop, Hou,
how, HP1b, HP1c, HP1D3csd, HP5, HP5-RB, Hph, hpo, hppy, Hpr1, HPS1, HPS4, Hr3, Hr38, Hr39, Hr78, Hr96, Hrb27C, Hrb87F, Hrb98DE, hrg, hrm, Hrs, Hs2st, Hs6st,
Hsc70-3, Hsc70-4, Hsc70-5, Hsf, Hsl, Hsp110, Hsp22, Hsp23, Hsp26, Hsp27, Hsp60A, Hsp67Bc, Hsp68, Hsp70Ba, Hsp83, HSPC300, hth, htk, HtrA2, hts, htt, Hus1-like, HUWE1, hwt, Hyccin,
hyd, Hydr1, Hydr2, Hyls1, hyx, hzg, I-2, Ibf1, Ibf2, ICA69, Ice1, Ice2, icln, Icmt, ida, ida-RA, idc, Ide, Idgf2, Idgf3, Idgf6, Idh, Idh-RC, Idh3a, Idh3b,
Idi, if, ifc, Ifrd1, IFT43, IFT52, ihog, IKKbeta, IKKepsilon, IleRS, Ilk, Ilp5, Ilp6, Ilp8, IM18, imd, Imp, Impbeta11, ImpE3, ImpL2, inaE, inc, Incenp, Indy, Ing3,
Ing5, Ino80, Inos, INPP5E, InR, insc, IntS1, IntS10, IntS11, IntS12, IntS14, IntS2, IntS3, IntS4, IntS6, IntS8, IntS9, inv, Invadolysin, Inx5, Ip259, IP3K1, IP3K1-RA, IP3K2, Ip6k,
IPIP, Ipk1, Ipk2, Ipo9, Ipp, Ir-RC, Ir48c, Ir60b, Ir60e, Irbp, Irbp18, Irc, ire-1-RC, Ire1, Irk1, Irp-1A, Irp-1B, IRSp53, Iru, IscU, Isha, isoQC, Iswi, ItgaPS5, Itgbn,
ITP, itpl1, itpl2, Itpr, jagn, janA, janB, jar, Jarid2, Jasper, jb, jdp, jet, jet-RA, Jhbp3, Jhe2, Jheh1, Jheh2, JhI-21, JhI-26, jigr1, JIL-1, jim, jing, JMJD5,
JMJD6, JMJD7, jog-RB, Jon25Bi, Jon65Ai, jp, Jra, jtb, JTBR, jub, jumu, Jupiter, jvl, Jwa, kal-1-RA, Kal1, Kank, Kap-alpha1, Kap-alpha3, Kap3, Karl, Karl-RB, Karybeta3, Kat60, kat80,
katanin-60-RA, kay, Kaz1-ORFB, kcc, Kcmf1, KdelR, Kdm2, Kdm3, Kdm4B, Kdm5, kdn, Kdsr, Keap1, Kebab, kek1, kek1-RA, kek4, kek5, kel, ken, kermit, key, KFase, Khc, Khc-73,
kibra, Kif3C, kin17, kipf, kirre, kirre-RA, kis, kis-RA, kis-RC, klar, Klc, klg, KLHL18, Klp10A, Klp31E, Klp3A, Klp64D, Klp67A, Klp68D, Klp98A, klu, Kmn1, Kmn2, kmr, ko,
koi, koi-RA, koko-RF, Kots, KP78a, KP78b, Kpc1, Kpc2, Kr, Kr-h1, Kr-h2, kra, kraken, kri, krimp, Krn, KrT95D, krz, ksh, ksr, kst, kto, Ku80, Kua, kug,
kuk, kuk-RB, Kul, kune, kuz, Kyat, kz, L, l(1)G0004, l(1)G0196, l(1)G0289, l(1)G0320, l(1)G0469, l(2)05287, l(2)05714, l(2)05714-RB, l(2)09851, l(2)34Fd, l(2)37Bb, l(2)37Cb, l(2)37Cd, l(2)dtl, l(2)gd1, l(2)k01209, l(2)k04810,
l(2)k09022, l(2)k09848, l(2)k09913, l(2)k10201, l(2)k14505, l(2)not2, l(2)SH0834, l(2)tid, l(3)04053, l(3)05822, l(3)07882, l(3)72Dn, l(3)73Ah, l(3)76BDm, l(3)80Fg, l(3)80Fj, l(3)82Fd-RB, l(3)82Fd-RG, l(3)82Fd-RJ, l(3)82Fd-RM, l(3)82Fd-RN, l(3)82Fd-RQ, l(3)87Df, l(3)L1231, l(3)neo38,
l(3)neo43, l(3)psg2, L2HGDH, La, La2, lab, Lac, lace, Lam, lama, LamC, Lamp1, Lamtor1, Lamtor5, LanA, LanB1, LanB2, lap, Lap1, Lar, lark, larp, Larp4B, Larp7, Lasp,
lawc, lbe, lbk, lbk-RA, lbl, lbm, LBR, Lcp9, ldbr, Ldh, lds, Leash, lectin-22C, lectin-24Db, lectin-28C, lectin-33A, Lerp, Lerp-RA, Letm1, LeuRS-m, levy, lgs, Lhr, lic, lig,
lili, lilli, Lim1, LIMK1, lin, lin-28, lin-52, Lint-1, Lip4, Liprin-alpha, Liprin-beta, Liprin-gamma, Lipt1, Lis-1, Lk6, Lkb1, LKRSDH, lmgA, lmgB, Lmpt, lncRNA:CR32368, Lnk, Lnpk, loaf, lobo,
loco, loj, lok, lola, lolal, Lon, lost, LPCAT, Lpin, LpR2, Lpt, lqfR, Lrch, LRP1, Lrp4, LRR, Lrr47, Lsd-2, LSm1, Lsm10, Lsm10-RA, Lsm11, Lsm12a, LSm3, LSm7,
lsn, Lst, Lst8, Ltn1, LTV1, luna, lush, lute, lva, lwr, LysB, LysRS, LysX, lz, Lztr1, m-cup, M1BP, M6, M7BP, mab-21, mAcon1, Mad, Mad1, mad2, Madm,
maf-S, Maf1, MAGE, Magi, mago, magu, mahe, mahj, mal, Mal-A6, mam, mamo, mamo-RC, MAN1, Manf, Map205, Map60, MAPk-Ak2, Marc, Marcal1, Marf, Marf1, mars, mask, Mat1,
Mat89Ba, mats, Mau2, Max, mbc, mbc-RA, MBD-like, MBD-R2, mbf1, mbl, mbo, Mbs, Mbs-RA, mbt, Mccc1, Mccc2, Mcm10, Mcm2, Mcm3, Mcm5, Mcm6, Mcm7, Mco4, MCPH1, Mcr,
Mct1, MCTS1, MCU, mdcds_23070, Mdh1, Mdh2, Mdr49, mdu, mdy, me31B, Mec2, Med, MED1, MED10, MED14, MED15, MED16, MED19, MED20, MED21, MED22, MED23, MED24, MED25, MED26,
MED27, MED28, MED30, MED31, MED4, MED6, MED7, MED8, MED9, Mef2, mEFG1, mEFTs, Megf8, mei-217, mei-218, mei-38, mei-41, mei-P22, mei-P26, mei-S332, mei-W68, Meics, meigo, Mekk1, Meltrin,
Membrin, Men, Men-b, MEP-1, Mer, Mes2, MESK2, meso18E, MESR3, MESR4, MESR4-RB, MESR6, MetRS, Mettl14, Mettl3, Mettl4, mew, Mfap1, mfas, mfas-RG, mfas-RJ, mfas-RK, mfas-RO, Mfe2, mfr,
mfrn, MFS10, MFS14, MFS15, MFS16, MFS17, MFS18, MFS3, Mgat1, Mgat2, Mgat3, Mgat4a, mge, mgl, mgr, Mgstl, Mgstl-RA, mh, Mhcl, mi, Mi-2, mia, mia-RA, mia-RB, mib1,
mib2, Mic26-27, Mical, MICAL-like, mid, mIF3, Miga, milt, mim, mindy3, Mink, mino, mio, Mio-RE, mip120, mip130, mip40, miple2, Miro, mirr, Mis12, Mitf, mkg-p, Mkk4, Mkp
